Organism: Homo sapiens
Source: miEAA, NPInter mature

microRNAs (8):
hsa-miR-134-5p, hsa-miR-217-5p, hsa-miR-223-3p, hsa-miR-3118, hsa-miR-367-3p, hsa-miR-369-3p, hsa-miR-433-3p, hsa-miR-450a-1-3p

microRNA set: RUSC1-AS1
